Gene list: DMAP1
Species: Homo sapiens
Database: Enrichr library BioPlex 2017
Set type: proteins that physically interact with the named protein or belong to its complex
Resource: http://bioplex.hms.harvard.edu/

Genes (17):
FOXR1, PPP2R2D, YEATS4, MEAF6, MRGBP, P4HA3, MORF4L2, RUVBL1, H2BC1, RUVBL2, FOXR2, KAT5, NFATC2IP, ACTR6, PLAC1, MORF4L1, MYCL
